axonal growth cone
Homo sapiens, Gene Ontology annotations

The migrating motile tip of a growing nerve cell axon.

Identifier: GO:0044295
Synonyms: axon growth cone
Parent terms: is a growth cone
Aspect: cellular component
Evidence codes: IBA biological aspect of ancestor; IDA direct assay; IEA electronic annotation; ISS sequence or structural similarity

Genes annotated directly (10):
- C9orf72 (C9orf72-SMCR8 complex subunit): located in, IDA PMID:27723745
- HSP90AB1 (heat shock protein 90 alpha family class B member 1): located in, ISS (part of hippocampal neuron; existence overlaps neuron projection development; existence overlaps establishment of cell polarity); IEA
- KIF5C (kinesin family member 5C): located in, ISS (part of hippocampal neuron); IEA
- SCN11A (sodium voltage-gated channel alpha subunit 11): is active in, IEA
- FLRT3 (fibronectin leucine rich transmembrane protein 3): located in, ISS; IEA
- RTN4R (reticulon 4 receptor): located in, ISS; IEA
- TAOK2 (TAO kinase 2): located in, IEA; ISS (part of cerebral cortex neuron; existence overlaps axon extension involved in axon guidance) PMID:22683681
- KIF21A (kinesin family member 21A): located in, IDA PMID:24120883
- HSP90AA1 (heat shock protein 90 alpha family class A member 1): located in, ISS (part of hippocampal neuron; existence overlaps neuron projection development; existence overlaps establishment of cell polarity); IEA
- CLASP2 (cytoplasmic linker associated protein 2): located in, IDA PMID:24520051

Genes annotated directly: is active in, IBA | located in, ISS; IEA (4):
- SHTN1 (shootin 1)
- MYO9A (myosin IXA)
- COBL (cordon-bleu WH2 repeat protein)
- GPM6A (glycoprotein M6A)

Genes annotated directly: located in, IEA (7):
- MAPK8IP1 (mitogen-activated protein kinase 8 interacting protein 1)
- BOC (BOC cell adhesion associated, oncogene regulated)
- TRAK1 (trafficking kinesin protein 1)
- PTCH1 (patched 1)
- TRAK2 (trafficking kinesin protein 2)
- EPHA4 (EPH receptor A4)
- TRPV2 (transient receptor potential cation channel subfamily V member 2)

Genes annotated directly: located in, ISS (4):
FKBP4, L1CAM, NRXN1, OLFM1
